# Ncoa3 (nuclear receptor coactivator 3)

Organism: Mus musculus
Source: TransmiR v3, ChIP-seq

Level 1: binding at a predicted promoter (10):
mmu-mir-101c, mmu-mir-12185, mmu-mir-126a, mmu-mir-204, mmu-mir-320, mmu-mir-3473e, mmu-mir-6236, mmu-mir-7240, mmu-mir-7650, mmu-mir-9768

Level 2: binding at a promoter supported by high-throughput data (11):
mmu-mir-7115, mmu-mir-6374, mmu-mir-8093, mmu-mir-3061, mmu-mir-1967, mmu-mir-339, mmu-mir-6986, mmu-mir-7042, mmu-mir-6972, mmu-mir-21a, mmu-mir-6908
